Organism: Homo sapiens
Source: Probes & Drugs

Targets (10):
- FFAR4 (free fatty acid receptor 4): cellular pActivity 4.53
- CCNB1 (cyclin B1): biochemical pActivity 4.6
- CCNH (cyclin H): biochemical pActivity 6.4
- CCNA2 (cyclin A2): biochemical pActivity 4.9
- PFMRK: biochemical pActivity 6.16
- CDK2 (cyclin dependent kinase 2): biochemical pActivity 4.9
- CCNA1 (cyclin A1): biochemical pActivity 4.9
- CDK1 (cyclin dependent kinase 1): biochemical pActivity 4.6
- CDK7 (cyclin dependent kinase 7): biochemical pActivity 6.4
- FFAR1 (free fatty acid receptor 1): cellular pActivity 4.31

Compound: PD217086
